Set: Extrachromosomal circular DNA
Species: Homo sapiens
Database: Enrichr library Jensen COMPARTMENTS
Set type: proteins located in a subcellular compartment
Resource: http://compartments.jensenlab.org/

Genes (34):
- PHB1 (prohibitin 1)
- CNOT1 (CCR4-NOT transcription complex subunit 1)
- RAD52 (RAD52 DNA repair protein)
- DAP (death associated protein)
- SIRT6 (sirtuin 6)
- NOP2 (NOP2 nucleolar protein)
- CA3 (carbonic anhydrase 3)
- GSN-AS1 (GSN antisense RNA 1)
- BUB1 (BUB1 mitotic checkpoint serine/threonine kinase)
- SIRT7 (sirtuin 7)
- DNM1 (dynamin 1)
- KRT9 (keratin 9)
- POLI (DNA polymerase iota)
- SIRT2 (sirtuin 2)
- HK2 (hexokinase 2)
- ACSS2 (acyl-CoA synthetase short chain family member 2)
- CDC14A (cell division cycle 14A)
- ATRX (ATRX chromatin remodeler)
- IL4 (interleukin 4)
- CENPB (centromere protein B)
- DAXX (death domain associated protein)
- WRN (WRN RecQ like helicase)
- CR2 (complement C3d receptor 2)
- CHEK2 (checkpoint kinase 2)
- PHB2 (prohibitin 2)
- SIRT1 (sirtuin 1)
- SIRT5 (sirtuin 5)
- RAD21 (RAD21 cohesin complex component)
- RAD51 (RAD51 recombinase)
- KAT2A (lysine acetyltransferase 2A)
- SKP1 (S-phase kinase associated protein 1)
- ABCB4 (ATP binding cassette subfamily B member 4)
- XPNPEP1 (X-prolyl aminopeptidase 1)
- SIRT3 (sirtuin 3)
